Kinase: HCK (HCK proto-oncogene, Src family tyrosine kinase)
Organism: Homo sapiens
Source: KEA3, HIPPIE library
Content: binding partners from HIPPIE

Interacting proteins (125):
ABI1, ABL1, ABL2, ACTB, ADAM15, ADAM22, AGK, APP, AR, ARRB1, ASAP1, BCAR1, BCR, BLNK, BTK, CBL, CCR3, CD2AP, CDC37, CHST15, CREBBP, CRKL, CSF2RB, CSF3R, CSK,
DAPP1, DIAPH1, DNM2, DOCK2, DOK1, DOK2, EGF, EGFR, ELMO1, EPHA1, EPHA5, EPHA7, EPHB1, EPHB2, ERBB3, EVL, FASLG, FCGR1A, FCGR2A, FGR, FHL2, FLT1, FRS3, FYN, GAB1,
GAB2, GNAI1, GNAI2, GOPC, GP6, GRB14, HCK, HEXIM1, HNRNPK, HSP90AA1, HSP90AB1, IL6ST, INPP5D, JAK1, KHDRBS1, KIT, KRTAP10-9, LARP7, LCK, LCP2, LETMD1, LMNA, MAPK14, MDM2, MED28,
MET, MTUS2, NGEF, NUCLEOLIN, OLIG1, PAK2, PDCD6IP, PDGFRB, PECAM1, PIK3CA, PIK3CB, PIK3CD, PIK3CG, PIK3R1, PIK3R2, PIK3R3, PLAUR, PLCG1, PLCG2, PTK2, PTK2B, PTPN11, PTPRC, RAPGEF1, RASA1,
RASA3, RPL10, RUFY1, SF3B3, SH3BP1, SH3KBP1, SHC2, SKAP2, SOS1, SP1, SPRR2A, SRC, STAT3, STAT5B, SYK, TNK2, TRPV4, TSG101, UNC119, VAV1, VAV2, WAS, WIPF1, WNT2, ZAP70
